# dystransthyretinemic hyperthyroxinemia

Organism: Xenopus laevis
Source: Alliance of Genome Resources disease annotations
Evidence codes: IEA electronic annotation

A hyperthyroxinemia that is characterized by an increased affinity for thyroxine (T4) by transthyretin in clinically euthyroid individuals and that has material basis in heterozygous mutation in the TTR gene on chromosome 18q12.

Associated genes (2):
- ttr.L (transthyretin L homeolog): implicated via orthology, IEA based on TTR (Hsa)
- ttr.S (transthyretin S homeolog): implicated via orthology, IEA based on TTR (Hsa)

Identifier: DOID:0080219
Synonyms: DTTRH; dysprealbuminemic hyperthyroxinemia; dystransthyretinemic euthyroidal hyperthyroxinemia; euthryroidal hyperthyroxinemia 2
Parent terms: is a autosomal dominant disease; is a hyperthyroxinemia
